# negative regulation of transcription from RNA polymerase II promoter involved in smooth muscle cell differentiation (GO:2000820)

Organism: Homo sapiens
Source: miEAA, GO Annotations indirect mature

microRNAs (24):
hsa-miR-30b-5p, hsa-miR-5701, hsa-miR-335-5p, hsa-miR-3691-5p, hsa-miR-376b-5p, hsa-miR-8056, hsa-miR-148b-3p, hsa-miR-6833-5p, hsa-miR-6512-5p, hsa-miR-4635, hsa-miR-128-3p, hsa-miR-208a-5p, hsa-miR-410-3p, hsa-miR-4452, hsa-miR-4326, hsa-miR-3121-5p, hsa-miR-1264, hsa-miR-208b-5p, hsa-miR-376c-5p, hsa-miR-4752, hsa-miR-375-3p, hsa-miR-183-3p, hsa-miR-181a-5p, hsa-miR-6079
